microRNA set: decidualization (GO:0046697)
Species: Mus musculus
Database: miEAA, GO Annotations mature

microRNAs (1):
- mmu-miR-290b-5p
